Gene set: microtubule polymerization
Species: Homo sapiens
Database: Harmonizome dataset GO Biological Process Annotations 2025
Description: The addition of tubulin heterodimers to one or both ends of a microtubule. (Gene Ontology, GO_0046785)
Link: http://amigo.geneontology.org/amigo/term/GO:0046785
Set type: biological process
Association: gene-biological process associations from curated gene annotations
Measurement: association by literature curation

Genes (38):
- AKAP9 (A-kinase anchoring protein 9)
- BLOC1S2 (biogenesis of lysosomal organelles complex 1 subunit 2)
- CCDC57 (coiled-coil domain containing 57)
- CCDC66 (coiled-coil domain containing 66)
- CKAP5 (cytoskeleton associated protein 5)
- CLASP1 (cytoplasmic linker associated protein 1)
- CLASP2 (cytoplasmic linker associated protein 2)
- CPAP (centrosome assembly and centriole elongation protein)
- CSNK1D (casein kinase 1 delta)
- FGF13 (fibroblast growth factor 13)
- GOLGA2 (golgin A2)
- HAUS2 (HAUS augmin like complex subunit 2)
- HDGFL3 (HDGF like 3)
- MAP4 (microtubule associated protein 4)
- MAP7D3 (MAP7 domain containing 3)
- MAPT (microtubule associated protein tau)
- NDE1 (nudE neurodevelopment protein 1)
- NDEL1 (nudE neurodevelopment protein 1 like 1)
- NEDD1 (NEDD1 gamma-tubulin ring complex targeting factor)
- PCNT (pericentrin)
- PDZD2 (PDZ domain containing 2)
- RANBP9 (RAN binding protein 9)
- SLAIN1 (SLAIN family member 1)
- SLAIN2 (SLAIN family member 2)
- SSNA1 (SS nuclear autoantigen 1)
- TPPP (tubulin polymerization promoting protein)
- TPPP2 (tubulin polymerization promoting protein family member 2)
- TPPP3 (tubulin polymerization promoting protein family member 3)
- TPX2 (TPX2 microtubule nucleation factor)
- TRPV4 (transient receptor potential cation channel subfamily V member 4)
- TUBG1 (tubulin gamma 1)
- TUBG2 (tubulin gamma 2)
- TUBGCP2 (tubulin gamma complex component 2)
- TUBGCP3 (tubulin gamma complex component 3)
- TUBGCP4 (tubulin gamma complex component 4)
- TUBGCP5 (tubulin gamma complex component 5)
- TUBGCP6 (tubulin gamma complex component 6)
- ZNF207 (zinc finger protein 207)
